# DNA-binding transcription factor activity

Organism: Candidozyma auris
Source: Gene Ontology annotations
Aspect: molecular function
Evidence codes: IEA electronic annotation; IMP mutant phenotype

A transcription regulator activity that modulates transcription of gene sets via selective and non-covalent binding to a specific double-stranded genomic DNA sequence (sometimes referred to as a motif) within a cis-regulatory region. Regulatory regions include promoters (proximal and distal) and enhancers. Genes are transcriptional units, and include bacterial operons.

Genes annotated directly (1):
- CAP1 (DNA-binding transcription factor YAP1): enables, IMP PMID:37493629

Genes annotated directly: enables, IEA (63):
B9J08_000062, B9J08_000234, B9J08_000341, B9J08_000661, B9J08_000967, B9J08_001121, B9J08_001132, B9J08_001594, B9J08_001826, B9J08_002052, B9J08_002230, B9J08_002476, B9J08_002524, B9J08_002684, B9J08_002860, B9J08_003229, B9J08_003280, B9J08_004271, B9J08_004310, B9J08_004988, B9J08_005199, B9J08_005298, B9J08_005487, CJI97_000068, CJI97_000084,
CJI97_000341, CJI97_000662, CJI97_000986, CJI97_001305, CJI97_001336, CJI97_001486, CJI97_001716, CJI97_001869, CJI97_001887, CJI97_002019, CJI97_002069, CJI97_002074, CJI97_002378, CJI97_002487, CJI97_002889, CJI97_002916, CJI97_002986, CJI97_003231, CJI97_003251, CJI97_003304, CJI97_003355, CJI97_003619, CJI97_003652, CJI97_004072, CJI97_004334,
CJI97_004372, CJI97_004397, CJI97_004418, CJI97_004582, CJI97_004628, CJI97_004630, CJI97_004657, CJI97_004791, CJI97_005071, CJI97_005283, CJI97_005382, CJI97_005427, RCA1

Further genes annotated to more specific terms (155):
B9J08_000095, B9J08_000096, B9J08_000348, B9J08_000414, B9J08_000451, B9J08_000710, B9J08_000791, B9J08_000793, B9J08_000794, B9J08_000805, B9J08_000902, B9J08_000939, B9J08_000988, B9J08_001004, B9J08_001107, B9J08_001232, B9J08_001285, B9J08_001300, B9J08_001367, B9J08_001371, B9J08_001524, B9J08_001539, B9J08_001569, B9J08_001595, B9J08_001620,
B9J08_001786, B9J08_001787, B9J08_001789, B9J08_001920, B9J08_002057, B9J08_002136, B9J08_002169, B9J08_002170, B9J08_002190, B9J08_002217, B9J08_002238, B9J08_002279, B9J08_002326, B9J08_002448, B9J08_002576, B9J08_002628, B9J08_002674, B9J08_002687, B9J08_002710, B9J08_002748, B9J08_002853, B9J08_002891, B9J08_002912, B9J08_002924, B9J08_002930,
B9J08_003227, B9J08_003269, B9J08_003301, B9J08_003407, B9J08_003479, B9J08_003712, B9J08_003752, B9J08_003772, B9J08_003966, B9J08_003992, B9J08_004334, B9J08_004421, B9J08_004457, B9J08_004458, B9J08_004861, B9J08_004883, B9J08_005107, B9J08_005155, B9J08_005317, B9J08_005438, CJI97_000100, CJI97_000101, CJI97_000271, CJI97_000348, CJI97_000414,
CJI97_000451, CJI97_000594, CJI97_000711, CJI97_000792, CJI97_000794, CJI97_000795, CJI97_000806, CJI97_000920, CJI97_000957, CJI97_001007, CJI97_001024, CJI97_001080, CJI97_001237, CJI97_001321, CJI97_001374, CJI97_001499, CJI97_001565, CJI97_001592, CJI97_001611, CJI97_001612, CJI97_001690, CJI97_001715, CJI97_001741, CJI97_001770, CJI97_001781,
CJI97_001867, CJI97_001992, CJI97_002120, CJI97_002248, CJI97_002327, CJI97_002447, CJI97_002448, CJI97_002450, CJI97_002579, CJI97_002581, CJI97_002681, CJI97_002727, CJI97_002739, CJI97_002763, CJI97_002802, CJI97_002909, CJI97_002947, CJI97_002998, CJI97_003003, CJI97_003004, CJI97_003302, CJI97_003344, CJI97_003376, CJI97_003482, CJI97_003553,
CJI97_003658, CJI97_003786, CJI97_003826, CJI97_003844, CJI97_003963, CJI97_004031, CJI97_004365, CJI97_004416, CJI97_004484, CJI97_004522, CJI97_004569, CJI97_004591, CJI97_004632, CJI97_004633, CJI97_005191, CJI97_005239, CJI97_005401, CJI97_005521, CRZ2, EFG1, MRR1, MRR1b, MRR1c, MSN4, RPN4,
TAC1a, TAC1b, UME6, UPC2, WOR1

Identifier: GO:0003700
Synonyms: DNA binding transcription factor activity; gene-specific transcription factor activity; sequence-specific DNA binding transcription factor activity
Parent terms: is a transcription regulator activity
Child terms with annotated genes: DNA-binding transcription factor activity, RNA polymerase II-specific (151); DNA-binding transcription activator activity (13); DNA-binding transcription repressor activity (1)
